proline import across plasma membrane
Rattus norvegicus, Gene Ontology annotations

The directed movement of proline from outside of a cell into the cytoplasmic compartment.

Identifier: GO:1905647
Synonyms: proline import into cell
Parent terms: is a proline transmembrane transport; is a amino acid import across plasma membrane
Child terms with annotated genes: L-proline import across plasma membrane (3)
Aspect: biological process
Evidence codes: ISO sequence orthology

Genes annotated directly (2):
- Slc6a20a (solute carrier family 6 member 20a): involved in, ISO
- Slc6a20b (solute carrier family 6 member 20b): involved in, ISO

Further genes annotated to more specific terms (1):
Slc38a2
